Cell type: Macrophage, Ampullary
Species: Homo sapiens
Database: CellMarker 2.0
Cell Ontology: CL:0000235
Papers: Prognostic value of macrophage polarization markers in epithelial neoplasms and melanoma. A systematic review and meta-analysis. Modern pathology : an official journal of the United States and Canadian Academy 2020 (PMID 32291396)
Tissue: Ampullary
Condition: normal

Marker genes (1):
- ITGAM (integrin subunit alpha M): experiment (PMID 32291396)
